# resistance to chemicals: decreased (caffeine) (part 2 of 3)

Organism: Saccharomyces cerevisiae S288C
Source: Saccharomyces Genome Database phenotype annotations

Genes whose perturbation gives this phenotype, continued:
- KTI11 (Kti11p): null, classical genetics PMID:11994165; null, classical genetics PMID:18627462; reduction of function, classical genetics PMID:18627462
- KTI12: null, classical genetics PMID:11296232; null, homozygous diploid, systematic mutation set, moderate growth defect PMID:16729036; null, systematic mutation set PMID:21179023; 1 more
- LAG2 (Lag2p): null, classical genetics PMID:8760941
- LAP3: null, homozygous diploid, competitive growth PMID:16738548
- LCB4: null, systematic mutation set PMID:21179023
- LDB18: null, systematic mutation set PMID:21179023
- LDB19: null, classical genetics PMID:9559547; null, large-scale survey PMID:10407277; null, systematic mutation set, moderate sensitivity PMID:14661025; 3 more
- LDB7 (Ldb7p): null, systematic mutation set, weak sensitivity PMID:14661025; null, homozygous diploid, competitive growth PMID:16738548
- LEA1: null, homozygous diploid, systematic mutation set, strong growth defect PMID:16729036; null, systematic mutation set PMID:21179023; null, classical genetics PMID:21810245
- LEM3: null, systematic mutation set PMID:21179023
- LGE1: null, systematic mutation set PMID:21179023
- LHP1: reduction of function, systematic mutation set PMID:34663920
- LHS1 (Hsp70 family chaperone LHS1): null, systematic mutation set PMID:21179023
- LIF1: null, systematic mutation set PMID:21179023
- LRG1: unspecified, classical genetics, increased sensitivity relative to both wt and null mutants PMID:11713681
- LRP1: null, classical genetics, permissive temperature (30°C), hypersensitive; growth significantly restored by addition of 1M sorbitol PMID:33439673
- LRS4: null, systematic mutation set PMID:21179023
- LSM1: null, systematic mutation set, strong sensitivity PMID:14661025; null, homozygous diploid, systematic mutation set, moderate growth defect PMID:16729036; null, homozygous diploid, competitive growth PMID:16738548; 1 more
- LSM4: reduction of function, classical genetics PMID:37762007
- LSM6: null, systematic mutation set, moderate sensitivity PMID:14661025; null, homozygous diploid, systematic mutation set, strong growth defect PMID:16729036
- LSM7: null, homozygous diploid, systematic mutation set, strong growth defect PMID:16729036; null, homozygous diploid, competitive growth PMID:16738548
- LST4: null, systematic mutation set, moderate sensitivity PMID:14661025; null, homozygous diploid, systematic mutation set, moderate growth defect PMID:16729036; null, homozygous diploid, competitive growth PMID:16738548
- LST7: null, systematic mutation set, weak sensitivity PMID:14661025; null, homozygous diploid, systematic mutation set, moderate growth defect PMID:16729036
- LST8 (TOR complex subunit LST8): null, heterozygous diploid PMID:16923813; null, heterozygous diploid, systematic mutation set PMID:24360837
- MAL31 (maltose permease): null, homozygous diploid, competitive growth PMID:16738548
- MAM3: null, classical genetics PMID:21912603
- MAP1: null, homozygous diploid, systematic mutation set, moderate growth defect PMID:16729036
- MCD4: reduction of function, classical genetics PMID:10514566
- MCH5: null, systematic mutation set, moderate sensitivity PMID:14661025
- MCK1: reduction of function, systematic mutation set PMID:34663920
- MCM21: null, systematic mutation set PMID:21179023
- MDL1: null, heterozygous diploid, systematic mutation set PMID:14718172
- MDM20: null, classical genetics PMID:12783868; null, systematic mutation set, strong sensitivity PMID:14661025
- MDS3: null, classical genetics, sensitivity rescued by addition of sorbitol PMID:18628907
- MEC3: unspecified, classical genetics, hypersensitive PMID:9335584
- MED1: null, systematic mutation set PMID:21179023
- MEH1: null, systematic mutation set, strong sensitivity PMID:14661025; null, heterozygous diploid, systematic mutation set PMID:14718172; null, homozygous diploid, systematic mutation set, strong growth defect PMID:16729036; 3 more
- MFT1: null, systematic mutation set, moderate sensitivity PMID:14661025; null, homozygous diploid, competitive growth PMID:16738548
- MGA2: null, systematic mutation set PMID:21179023
- MIG2: null, heterozygous diploid, systematic mutation set PMID:14718172
- MKK1: null, systematic mutation set PMID:21179023; reduction of function, systematic mutation set PMID:34663920
- MKS1: null, systematic mutation set PMID:21179023
- MLP1: null, systematic mutation set PMID:21179023
- MLP2 (Mlp2p): null, systematic mutation set PMID:21179023
- MMS22: null, homozygous diploid, systematic mutation set, moderate growth defect PMID:16729036
- MNN10: null, systematic mutation set, weak sensitivity PMID:14661025
- MOG1: null, classical genetics PMID:21810245
- MON1: null, homozygous diploid, competitive growth PMID:16738548
- MON2: null, homozygous diploid, systematic mutation set, strong growth defect PMID:16729036; null, systematic mutation set PMID:21179023
- MOT2: null, systematic mutation set, weak sensitivity PMID:14661025
- MOT3: null, homozygous diploid, competitive growth PMID:16738548
- MPP6: null, classical genetics, permissive temperature (30°C), hypersensitive; growth significantly restored by addition of 1M sorbitol PMID:33439673
- MRC1: reduction of function, systematic mutation set PMID:34663920
- MRPL13: null, homozygous diploid, competitive growth PMID:16738548
- MRPL27 (mitochondrial 54S ribosomal protein mL41 MRPL27): null, homozygous diploid, systematic mutation set, moderate growth defect PMID:16729036
- MRX11: null, heterozygous diploid, systematic mutation set PMID:14718172
- MSC1: null, systematic mutation set PMID:21179023
- MSC3: null, systematic mutation set PMID:21179023
- MSH4: null, systematic mutation set PMID:21179023
- MSN4: reduction of function, systematic mutation set PMID:34663920
- MSN5: null, systematic mutation set PMID:21179023
- MSS4: null, heterozygous diploid, systematic mutation set PMID:14718172
- MTC4 (Mtc4p): null, systematic mutation set PMID:21179023
- MTL1: null, classical genetics PMID:20388713
- MUD2: null, systematic mutation set PMID:21179023
- MUM2: null, systematic mutation set PMID:21179023
- MUP3: null, heterozygous diploid, systematic mutation set PMID:14718172
- NAB6: null, homozygous diploid, competitive growth PMID:16738548
- NAP1: reduction of function, systematic mutation set PMID:34663920
- NAT1: null, homozygous diploid, systematic mutation set, strong growth defect PMID:16729036; null, homozygous diploid, competitive growth PMID:16738548
- NAT3: null, classical genetics PMID:12783868; null, systematic mutation set, moderate sensitivity PMID:14661025
- NBP2: null, homozygous diploid, systematic mutation set, strong growth defect PMID:16729036; null, homozygous diploid, competitive growth PMID:16738548
- NCL1: null, systematic mutation set, moderate sensitivity PMID:14661025; null, homozygous diploid, competitive growth PMID:16738548; null, systematic mutation set PMID:21179023
- NCS2: null, classical genetics PMID:17018299
- NDE1: null, systematic mutation set, moderate sensitivity PMID:14661025
- NDL1: null, heterozygous diploid, systematic mutation set PMID:14718172
- NEM1: null, homozygous diploid, systematic mutation set, moderate growth defect PMID:16729036; null, homozygous diploid, competitive growth PMID:16738548
- NEW1: null, systematic mutation set PMID:21179023
- NGR1: null, heterozygous diploid, systematic mutation set PMID:14718172
- NNF2: null, systematic mutation set PMID:21179023
- NOP13: null, heterozygous diploid, systematic mutation set PMID:14718172
- NOP16: null, systematic mutation set PMID:21179023
- NOT3 (CCR4-NOT core subunit NOT3): null, systematic mutation set PMID:21179023
- NPL3: null, heterozygous diploid, systematic mutation set PMID:14718172
- NPL4: null, systematic mutation set PMID:21179023
- NPP1: null, classical genetics PMID:16278456; null, homozygous diploid, systematic mutation set, moderate growth defect PMID:16729036; null, homozygous diploid, competitive growth PMID:16738548
- NPT1: null, systematic mutation set PMID:21179023
- NTE1: null, systematic mutation set PMID:21179023
- NTG2 (bifunctional N-glycosylase/AP lyase NTG2): null, heterozygous diploid, systematic mutation set PMID:14718172
- NTO1: null, systematic mutation set, moderate sensitivity PMID:14661025
- NUP170: null, homozygous diploid, systematic mutation set, moderate growth defect PMID:16729036
- NUP2: reduction of function, systematic mutation set PMID:34663920
- NUR1: null, systematic mutation set PMID:21179023
- NUT1: null, systematic mutation set PMID:21179023
- NVJ2: reduction of function, systematic mutation set PMID:34663920
- OCA1: null, classical genetics PMID:12912987; null, systematic mutation set, moderate sensitivity PMID:14661025; null, homozygous diploid, systematic mutation set, moderate growth defect PMID:16729036; 3 more
- OCA2: null, large-scale survey PMID:10407277; null, classical genetics PMID:12912987; null, systematic mutation set, weak sensitivity PMID:14661025; 2 more
- OCA4: null, homozygous diploid, systematic mutation set, strong growth defect PMID:16729036; null, homozygous diploid, competitive growth PMID:16738548; null, classical genetics PMID:21409566
- OCA5: null, systematic mutation set, moderate sensitivity PMID:14661025; null, homozygous diploid, systematic mutation set, strong growth defect PMID:16729036; null, homozygous diploid, competitive growth PMID:16738548
- OCA6: null, systematic mutation set, weak sensitivity PMID:14661025; null, homozygous diploid, systematic mutation set, moderate growth defect PMID:16729036; null, homozygous diploid, competitive growth PMID:16738548; 1 more
- OPI3: null, systematic mutation set PMID:21179023
- OPI9: null, systematic mutation set, moderate sensitivity PMID:14661025; null, homozygous diploid, systematic mutation set, strong growth defect PMID:16729036; null, classical genetics PMID:21810245
- OPT2: null, systematic mutation set, weak sensitivity PMID:14661025
- ORM2: null, classical genetics PMID:12049748
- OSH6: misexpression, classical genetics PMID:22622083
- OST3: null, classical genetics, growth in the presence of caffeine is impaired PMID:28598353
- OST5: null, systematic mutation set PMID:21179023
- PAC1: null, systematic mutation set PMID:21179023
- PAC10: null, homozygous diploid, competitive growth PMID:16738548
- PAF1: null, classical genetics PMID:12395202; null, classical genetics, elevated temperature (38°C) PMID:12395202; null, classical genetics, elevated temperature (38°C) | sorbitol (1 M) PMID:12395202; 3 more
- PAL1: null, homozygous diploid, competitive growth PMID:16738548
- PAN3: null, systematic mutation set PMID:21179023
- PAP2: null, homozygous diploid, systematic mutation set, moderate growth defect PMID:16729036
- PAR32: null, classical genetics PMID:21810245
- PAT1: null, systematic mutation set, strong sensitivity PMID:14661025; null, homozygous diploid, systematic mutation set, strong growth defect PMID:16729036
- PBP1: null, systematic mutation set PMID:21179023
- PCP1: null, classical genetics PMID:21912603
- PDE2: null, homozygous diploid, competitive growth PMID:16738548
- PDR1: null, homozygous diploid, competitive growth PMID:16738548
- PDR12: null, systematic mutation set, weak sensitivity PMID:14661025
- PEP12: null, systematic mutation set, moderate sensitivity PMID:14661025; null, homozygous diploid, competitive growth PMID:16738548
- PEP7: null, homozygous diploid, competitive growth PMID:16738548
- PEP8: null, systematic mutation set, weak sensitivity PMID:14661025; null, systematic mutation set PMID:21179023
- PER1: null, homozygous diploid, systematic mutation set, strong growth defect PMID:16729036; null, systematic mutation set PMID:21179023
- PEX17: null, classical genetics, sensitivity rescued by addition of sorbitol PMID:18628907
- PEX22: null, systematic mutation set PMID:21179023
- PEX35: null, heterozygous diploid, systematic mutation set PMID:14718172
- PFA4: null, homozygous diploid, competitive growth PMID:16738548
- PFK26: null, homozygous diploid, competitive growth PMID:16738548
- PFU1: null, heterozygous diploid, systematic mutation set PMID:14718172
- PFY1: null, classical genetics, sensitivity to growth inhibition by caffeine is suppressed when MID2 is overexpressed PMID:9720869; null, classical genetics PMID:11014808
- PGM2: null, classical genetics PMID:9252577
- PGS1: unspecified, classical genetics, hypersensitive PMID:9335584; null, classical genetics PMID:17702459
- PHO2: null, homozygous diploid, systematic mutation set, strong growth defect PMID:16729036
- PHO23: reduction of function, systematic mutation set PMID:34663920
- PHO80: null, systematic mutation set PMID:21179023
- PHO84: null, homozygous diploid, competitive growth PMID:16738548
- PHO85: null, homozygous diploid, systematic mutation set, moderate growth defect PMID:16729036
- PHO89: null, homozygous diploid, competitive growth PMID:16738548
- PIB2: null, systematic mutation set, strong sensitivity PMID:14661025; null, homozygous diploid, systematic mutation set PMID:24360837; null, classical genetics, 3.6-fold caffeine hypersensitivity; IC50 decreased from 41.7 mM in wt to 1.15 mM in the null PMID:26510498; 3 more
- PIL1: null, systematic mutation set PMID:21179023; null, classical genetics, increased sensitivity suppressed by osmotic stabilization with 1M sorbitol; a Δpil1 Δgup1 double mut PMID:33355361; reduction of function, systematic mutation set PMID:34663920
- PIM1: null, homozygous diploid, competitive growth PMID:16738548
- PIN2: null, homozygous diploid, competitive growth PMID:16738548
- PIN4: null, homozygous diploid, competitive growth PMID:16738548
- PKC1: reduction of function, classical genetics PMID:9395299
- PKH1: null, systematic mutation set PMID:21179023
- PKR1: null, systematic mutation set PMID:21179023
- PLC1: null, systematic mutation set, strong sensitivity PMID:14661025
- PMP3: null, systematic mutation set PMID:21179023
- PMT2: null, classical genetics, growth in the presence of caffeine is impaired PMID:28598353
- PMT3: null, systematic mutation set, weak sensitivity PMID:14661025
- PMT5: null, systematic mutation set, weak sensitivity PMID:14661025
- POP2: null, systematic mutation set, strong sensitivity PMID:14661025; null, homozygous diploid, systematic mutation set, strong growth defect PMID:16729036
- PPZ1: null, classical genetics PMID:11967829; null, systematic mutation set, strong sensitivity PMID:14661025; null, homozygous diploid, systematic mutation set, strong growth defect PMID:16729036; 2 more
- PRS1 (ribose phosphate diphosphokinase subunit PRS1): null, classical genetics PMID:11101685; null, classical genetics PMID:23368839
- PRS3: null, classical genetics PMID:11101685; null, systematic mutation set, moderate sensitivity PMID:14661025; null, classical genetics, sensitive at both low and high density; rescued by 1M sorbitol PMID:15020461; 2 more
- PRS4: null, classical genetics PMID:11101685
- PRS5: null, classical genetics PMID:11101685
- PSD1: null, heterozygous diploid, systematic mutation set PMID:14718172
- PSH1 (ubiquitin-protein ligase PSH1): null, systematic mutation set PMID:21179023
- PSY2: null, systematic mutation set PMID:21179023
- PTC1: null, systematic mutation set, weak sensitivity PMID:14661025; null, homozygous diploid, systematic mutation set, strong growth defect PMID:16729036; null, classical genetics PMID:21409566; 2 more
- PTC6: null, classical genetics PMID:11967829; null, homozygous diploid, competitive growth PMID:16738548; null, classical genetics PMID:25088474
- PTK2: null, systematic mutation set PMID:21179023
- QRI5: null, heterozygous diploid, systematic mutation set PMID:14718172
- RAD1: null, systematic mutation set PMID:21179023
- RAD14: null, systematic mutation set PMID:21179023
- RAD27 (multifunctional nuclease RAD27): null, systematic mutation set PMID:21179023
- RAD3: null, classical genetics PMID:765799
- RAD4: null, systematic mutation set, weak sensitivity PMID:14661025; null, systematic mutation set PMID:21179023
- RAD53: null, heterozygous diploid, systematic mutation set PMID:14718172
- RAD54: null, systematic mutation set PMID:21179023
- RAD55: null, systematic mutation set PMID:21179023; reduction of function, systematic mutation set PMID:34663920
- RAD57: null, systematic mutation set PMID:21179023
- RAD6: null, classical genetics PMID:765799; null, systematic mutation set PMID:21179023
- RAD61: null, systematic mutation set PMID:21179023
- RAM1: null, homozygous diploid, systematic mutation set, strong growth defect PMID:16729036
- RBK1: null, homozygous diploid, competitive growth PMID:16738548
- RCE1: null, heterozygous diploid, systematic mutation set PMID:14718172
- RCK1: null, homozygous diploid, competitive growth PMID:16738548
- RCO1: null, systematic mutation set PMID:21179023
- RCY1 (Rcy1p): null, homozygous diploid, systematic mutation set, moderate growth defect PMID:16729036; null, classical genetics, sensitivity rescued by addition of sorbitol PMID:18628907
- RDH54: null, systematic mutation set PMID:21179023
- REF2: null, homozygous diploid, systematic mutation set, moderate growth defect PMID:16729036
- REG1: null, homozygous diploid, systematic mutation set, strong growth defect PMID:16729036; null, homozygous diploid, competitive growth PMID:16738548
- REV3: null, systematic mutation set PMID:21179023
- REV7: null, systematic mutation set PMID:21179023
- RGA1: null, systematic mutation set PMID:21179023
- RGL1: null, homozygous diploid, competitive growth PMID:16738548
- RHO5: overexpression, classical genetics PMID:12118069
- RIC1: null, systematic mutation set PMID:21179023
- RIM101: null, classical genetics PMID:16524906
- RIM15: null, homozygous diploid, competitive growth PMID:16738548; reduction of function, systematic mutation set PMID:34663920
- RIM21: null, classical genetics PMID:16524906; null, systematic mutation set PMID:21179023
- RIT1: null, systematic mutation set PMID:21179023
- RKM4 (ribosomal lysine N-methyltransferase): null, heterozygous diploid, systematic mutation set PMID:14718172
- RKR1: null, homozygous diploid, systematic mutation set, moderate growth defect PMID:16729036
- RLM1: null, homozygous diploid, competitive growth PMID:16738548; null, homozygous diploid PMID:20041210
- RMI1: null, systematic mutation set PMID:21179023
- RNH1: unspecified, classical genetics, hypersensitive PMID:9335584
- ROM2 (Rho family guanine nucleotide exchange factor ROM2): unspecified, classical genetics, hypersensitive PMID:9335584; null, homozygous diploid, systematic mutation set, moderate growth defect PMID:16729036
- ROX1: null, homozygous diploid PMID:20041210
- RPA14: null, systematic mutation set, weak sensitivity PMID:14661025; null, systematic mutation set PMID:21179023
- RPA34: null, systematic mutation set PMID:21179023
- RPA43: reduction of function, systematic mutation set PMID:34663920
- RPA49: null, systematic mutation set, weak sensitivity PMID:14661025; null, homozygous diploid, systematic mutation set, strong growth defect PMID:16729036
- RPB2: reduction of function, systematic mutation set PMID:34663920
- RPB4: null, systematic mutation set, moderate sensitivity PMID:14661025
- RPB9 (DNA-directed RNA polymerase II core subunit RPB9): null, classical genetics PMID:12395202; null, classical genetics, elevated temperature (38°C) PMID:12395202; null, classical genetics, elevated temperature (38°C) | sorbitol (1 M) PMID:12395202; 2 more
- RPC53: reduction of function, systematic mutation set PMID:34663920
- RPC82: reduction of function, systematic mutation set PMID:34663920
- RPD3: reduction of function, systematic mutation set PMID:34663920
- RPE1: null, homozygous diploid, systematic mutation set, moderate growth defect PMID:16729036; null, homozygous diploid, competitive growth PMID:16738548
- RPL12B: null, systematic mutation set, weak sensitivity PMID:14661025; null, homozygous diploid, systematic mutation set, moderate growth defect PMID:16729036
- RPL13B: null, systematic mutation set, weak sensitivity PMID:14661025
- RPL15B: null, homozygous diploid, systematic mutation set, moderate growth defect PMID:16729036
- RPL19A: null, systematic mutation set, weak sensitivity PMID:14661025; reduction of function, large-scale survey, mutant allele is a precise deletion of the intron PMID:22000012
- RPL19B: reduction of function, large-scale survey, mutant allele is a precise deletion of the intron PMID:22000012
- RPL20A: null, homozygous diploid, systematic mutation set, moderate growth defect PMID:16729036
- RPL20B: null, systematic mutation set, weak sensitivity PMID:14661025
- RPL21A: null, systematic mutation set, weak sensitivity PMID:14661025
- RPL21B: null, systematic mutation set, weak sensitivity PMID:14661025
- RPL22A: null, systematic mutation set, weak sensitivity PMID:14661025
- RPL2A: reduction of function, large-scale survey, mutant allele is a precise deletion of the intron PMID:22000012
- RPL2B: null, systematic mutation set, weak sensitivity PMID:14661025
- RPL32: reduction of function, large-scale survey, mutant allele is a precise deletion of the intron PMID:22000012
- RPL34A: reduction of function, large-scale survey, mutant allele is a precise deletion of the intron PMID:22000012
- RPL34B: null, systematic mutation set, weak sensitivity PMID:14661025; null, homozygous diploid, competitive growth PMID:16738548; null, classical genetics PMID:22000012
- RPL36B: reduction of function, large-scale survey, mutant allele is a precise deletion of the intron PMID:22000012
- RPL40A: null, homozygous diploid, systematic mutation set, strong growth defect PMID:16729036
- RPN11: null, heterozygous diploid, systematic mutation set PMID:14718172
- RPN4: null, homozygous diploid, systematic mutation set, strong growth defect PMID:16729036; null, homozygous diploid, competitive growth PMID:16738548; null, systematic mutation set PMID:21179023
- RPS10A: reduction of function, large-scale survey, mutant allele is a precise deletion of the intron PMID:22000012
- RPS17A: null, classical genetics PMID:22000012
- RPS25B: reduction of function, large-scale survey, mutant allele is a precise deletion of the intron PMID:22000012
- RPS27B (40S ribosomal protein eS27 RPS27B): null, classical genetics PMID:21912603
- RPS29B: reduction of function, large-scale survey, mutant allele is a precise deletion of the intron PMID:22000012
- RPS6A: null, homozygous diploid, systematic mutation set, moderate growth defect PMID:16729036
- RPS8A (40S ribosomal protein eS8 RPS8A): null, homozygous diploid, systematic mutation set, moderate growth defect PMID:16729036; null, systematic mutation set PMID:21179023
- RPT3: null, heterozygous diploid, systematic mutation set PMID:14718172
- RPT6: null, heterozygous diploid, systematic mutation set PMID:14718172
- RRP6: conditional, classical genetics PMID:33439673; null, classical genetics, permissive temperature (30°C), hypersensitive; growth significantly restored by addition of 1M sorbitol PMID:33439673
- RRT12: null, homozygous diploid, competitive growth PMID:16738548
- RRT14: reduction of function, systematic mutation set PMID:34663920
- RSC1: null, heterozygous diploid, systematic mutation set PMID:14718172; null, homozygous diploid, systematic mutation set, strong growth defect PMID:16729036
- RSC2: null, systematic mutation set PMID:21179023
- RSP5: reduction of function, classical genetics PMID:18832381
- RTF1: null, classical genetics, elevated temperature (38°C) | sorbitol (1 M) PMID:12395202; null, classical genetics PMID:12395202; null, classical genetics, elevated temperature (38°C) PMID:12395202; 1 more
- RTG1: null, homozygous diploid, systematic mutation set, strong growth defect PMID:16729036; null, systematic mutation set PMID:21179023
- RTG2: null, systematic mutation set, weak sensitivity PMID:14661025; null, homozygous diploid, systematic mutation set, strong growth defect PMID:16729036; null, homozygous diploid, competitive growth PMID:16738548; 1 more
- RTG3: null, homozygous diploid, competitive growth PMID:16738548; null, systematic mutation set PMID:21179023
- RTK1: null, homozygous diploid, competitive growth PMID:16738548
- RTS3: null, classical genetics PMID:21360731
- RTT101 (cullin RTT101): null, systematic mutation set PMID:21179023
- RTT102: null, classical genetics, sensitivity rescued by addition of sorbitol PMID:18628907
- RTT106: null, large-scale survey PMID:10407277
- RTT107: null, systematic mutation set PMID:21179023
- RVS167: null, systematic mutation set PMID:21179023
- RXT3: null, systematic mutation set PMID:21179023
- SAC1: null, systematic mutation set, moderate sensitivity PMID:14661025; null, classical genetics PMID:20043226
- SAC3: null, systematic mutation set, weak sensitivity PMID:14661025
- SAC6: null, systematic mutation set, strong sensitivity PMID:14661025
- SAK1: null, classical genetics PMID:9341678
- SAM37: null, homozygous diploid, systematic mutation set, moderate growth defect PMID:16729036
- SAP190: null, systematic mutation set PMID:21179023
- SAS3: null, systematic mutation set PMID:21179023
- SAS5: null, systematic mutation set PMID:21179023
- SAT4: reduction of function, systematic mutation set PMID:34663920
- SBE22: null, classical genetics PMID:21912603
- SBH2: null, classical genetics PMID:20043226
- SCH9 (serine/threonine protein kinase SCH9): reduction of function, systematic mutation set PMID:34663920
- SCP160: null, systematic mutation set, weak sensitivity PMID:14661025
- SDS23: null, heterozygous diploid, systematic mutation set PMID:14718172; null, classical genetics PMID:21360731
- SDS24: null, classical genetics PMID:21360731
- SEC22: null, homozygous diploid, systematic mutation set, moderate growth defect PMID:16729036; null, homozygous diploid, competitive growth PMID:16738548
- SEC4: null, heterozygous diploid, systematic mutation set PMID:24360837
- SEC66: null, homozygous diploid, systematic mutation set, strong growth defect PMID:16729036; null, systematic mutation set PMID:21179023
- SEF1: null, heterozygous diploid, systematic mutation set PMID:14718172
- SEM1: null, systematic mutation set, moderate sensitivity PMID:14661025; null, homozygous diploid, systematic mutation set, strong growth defect PMID:16729036; null, homozygous diploid, competitive growth PMID:16738548
- SET1 (histone methyltransferase SET1): null, classical genetics PMID:36416860
- SET3: null, systematic mutation set PMID:21179023
- SFP1: null, systematic mutation set, weak sensitivity PMID:14661025

Parent terms: is a resistance to chemicals: decreased
